Set: retinal rod
Species: Homo sapiens
Database: Harmonizome dataset TISSUES Curated Tissue Protein Expression Evidence Scores
Description: Major photoreceptor cell of vertebrate retina (about 125 million in a human eye). Columnar cells having three distinct regions: a region adjacent to, and synapsed with, the neural layer of the retina contains the nucleus and other cytoplasmic organelles, below this is the inner segment, rich in mitochondria, that is connected through a thin neck (in which is located a ciliary body) to the outer segment. The outer segment largely consists of a stack of discs (membrane infoldings that are incompletely separated in cones) that are continually replenished near the inner segment and that are shed from the distal end and phagocytosed by the pigmented epithelium. The membranes of the discs are rich in rhodopsin, the pigment that absorbs light. (BRENDA Tissue and Enzyme Source Ontology, BTO_0001024)
Set type: tissue
Association: protein-tissue associations by integrating evidence from manual literature curation
Measurement: association by literature curation

Genes (1):
- PDE6B (phosphodiesterase 6B)
